# ubiquitin-specific protease binding (GO:1990381)

Organism: Mus musculus
Source: miEAA, GO Annotations indirect mature

microRNAs (55):
- mmu-miR-499-5p
- mmu-miR-466l-3p
- mmu-miR-155-5p
- mmu-miR-692
- mmu-miR-466h-5p
- mmu-miR-216a-5p
- mmu-miR-466f-5p
- mmu-miR-301b-3p
- mmu-miR-466m-5p
- mmu-miR-335-3p
- mmu-miR-340-5p
- mmu-miR-494-3p
- mmu-miR-23a-5p
- mmu-miR-9-5p
- mmu-let-7b-5p
- mmu-miR-152-3p
- mmu-miR-687
- mmu-miR-301a-3p
- mmu-miR-21a-5p
- mmu-miR-18a-5p
- mmu-miR-153-3p
- mmu-miR-20a-5p
- mmu-miR-486a-5p
- mmu-miR-19a-3p
- mmu-miR-217-5p
- mmu-miR-466q
- mmu-miR-3473a
- mmu-miR-568
- mmu-miR-344e-3p
- mmu-miR-669f-3p
- mmu-miR-214-3p
- mmu-miR-365-3p
- mmu-miR-19b-3p
- mmu-miR-425-5p
- mmu-miR-324-3p
- mmu-miR-17-5p
- mmu-miR-410-3p
- mmu-miR-148a-3p
- mmu-miR-466j
- mmu-miR-26a-5p
- mmu-miR-362-5p
- mmu-miR-369-3p
- mmu-miR-374b-5p
- mmu-miR-344d-3p
- mmu-miR-758-3p
- mmu-miR-223-3p
- mmu-miR-136-5p
- mmu-miR-15a-5p
- mmu-miR-669m-5p
- mmu-miR-1912-3p
- mmu-miR-26b-5p
- mmu-miR-144-3p
- mmu-miR-297a-5p
- mmu-miR-205-5p
- mmu-miR-696
